# PMC8390679-41467 2021 25186 MOESM5 ESM.xlsx-HOXD4-Unnamed 1 HOXD4

Organism: Homo sapiens
Source: Enrichr library Rummagene transcription factors
Set type: gene sets mined from supplementary tables of open-access papers
Resource: https://rummagene.com/

Genes (36):
- BIRC5 (baculoviral IAP repeat containing 5)
- CA12 (carbonic anhydrase 12)
- CNOT6L (CCR4-NOT transcription complex subunit 6 like)
- DCLK1 (doublecortin like kinase 1)
- EP300 (EP300 lysine acetyltransferase)
- EPHA6 (EPH receptor A6)
- GADD45G (growth arrest and DNA damage inducible gamma)
- GRHL2 (grainyhead like transcription factor 2)
- GSTM1 (glutathione S-transferase mu 1)
- GSTM5 (glutathione S-transferase mu 5)
- HOXA1 (homeobox A1)
- HOXB9 (homeobox B9)
- HOXC8 (homeobox C8)
- ID1 (inhibitor of DNA binding 1)
- IDH1 (isocitrate dehydrogenase (NADP(+)) 1)
- IFT140 (intraflagellar transport 140)
- ILF3 (interleukin enhancer binding factor 3)
- KAT6B (lysine acetyltransferase 6B)
- KIF5C (kinesin family member 5C)
- KITLG (KIT ligand)
- LIN28A (lin-28 RNA binding posttranscriptional regulator A)
- MADD (MAP kinase activating death domain)
- MESP1 (mesoderm posterior bHLH transcription factor 1)
- NPPA (natriuretic peptide A)
- PABIR2 (PABIR family member 2)
- PHLPP1 (PH domain and leucine rich repeat protein phosphatase 1)
- POU2F1 (POU class 2 homeobox 1)
- PTPN21 (protein tyrosine phosphatase non-receptor type 21)
- RAB11FIP4 (RAB11 family interacting protein 4)
- RNF44 (ring finger protein 44)
- TFAP2B (transcription factor AP-2 beta)
- TMEM139 (transmembrane protein 139)
- TSC1 (TSC complex subunit 1)
- USP9X (ubiquitin specific peptidase 9 X-linked)
- VRK2 (VRK serine/threonine kinase 2)
- ZBTB35 (zinc finger and BTB domain containing 35)

Study: PMC8390679
